GO term: positive regulation of gene expression
Species: Danio rerio
Database: Gene Ontology annotations
Description: Any process that increases the frequency, rate or extent of gene expression. Gene expression is the process in which a gene's coding sequence is converted into a mature gene product (protein or RNA).
Identifier: GO:0010628
Parent terms: is a regulation of gene expression; is a positive regulation of macromolecule biosynthetic process
Regulates: positively regulates gene expression
Child terms with annotated genes: positive regulation of cytokine production (29); positive regulation of production of molecular mediator of immune response (5); negative regulation of heterochromatin formation (3); positive regulation of RNA splicing (9); positive regulation of translation (29); negative regulation of post-transcriptional gene silencing (3); negative regulation of gene silencing by regulatory ncRNA (3); zygotic genome activation (3); positive regulation of gene expression, epigenetic (2); negative regulation of mRNA catabolic process (27); positive regulation of 3'-UTR-mediated mRNA stabilization (3)
Aspect: biological process
Evidence codes: IBA biological aspect of ancestor; IDA direct assay; IEA electronic annotation; IGI genetic interaction; IMP mutant phenotype

Genes annotated directly (22):
- mef2aa (myocyte enhancer factor 2aa): acts upstream of or within, IMP PMID:19517572
- lef1 (lymphoid enhancer binding factor 1): acts upstream of or within, IMP PMID:18950487
- roraa (RAR-related orphan receptor A, paralog a): acts upstream of or within, IDA PMID:27171500
- l1camb (L1 cell adhesion molecule, paralog b): involved in, IMP PMID:21073867
- kmt5aa (lysine methyltransferase 5Aa): acts upstream of or within, IGI with ZFIN:ZDB-MRPHLNO-041217-12, ZFIN:ZDB-MRPHLNO-041217-13, ZFIN:ZDB-MRPHLNO-110401-1 PMID:21282610; IMP PMID:21282610
- prrx1b (paired related homeobox 1b): acts upstream of or within, IMP PMID:19517572
- med23 (mediator complex subunit 23): involved in, IBA
- cebp1 (CCAAT/enhancer binding protein (C/EBP) 1): acts upstream of or within, IGI with runx1, spi1b PMID:19275935; IGI with spi1b PMID:19275935; IMP PMID:19275935
- dnd1 (DND microRNA-mediated repression inhibitor 1): acts upstream of or within, IDA PMID:20587335
- clocka (clock circadian regulator a): acts upstream of or within, IGI with bmal1b PMID:27171500
- wnt8a (wingless-type MMTV integration site family, member 8a): acts upstream of or within, IGI with ZFIN:ZDB-MRPHLNO-041217-12, ZFIN:ZDB-MRPHLNO-041217-13, ZFIN:ZDB-MRPHLNO-110401-1 PMID:21282610; IMP PMID:21282610
- pdcl3 (phosducin-like 3): involved in, IMP PMID:26059764; IBA
- apex1 (apurinic/apyrimidinic endodeoxyribonuclease 1): acts upstream of or within, IMP PMID:21172930
- bmal1b (basic helix-loop-helix ARNT like 1b): acts upstream of or within, IGI with clocka PMID:27171500
- spi1b (Spi-1 proto-oncogene b): acts upstream of or within, IGI with runx1, cebp1 PMID:19275935; IGI with cebp1 PMID:19275935; IMP PMID:19275935; IDA (has input zbtb11) PMID:28382966
- alcama (activated leukocyte cell adhesion molecule a): involved in, IMP PMID:21073867
- runx1 (RUNX family transcription factor 1): acts upstream of or within, IGI with cebp1, spi1b PMID:19275935; IMP PMID:19275935
- piwil2 (piwi-like RNA-mediated gene silencing 2): acts upstream of or within, IGI with fgf8a, ZFIN:ZDB-MRPHLNO-100524-3 PMID:20814180
- crsp7 (cofactor required for Sp1 transcriptional activation, subunit 7): involved in, IBA
- sp7 (Sp7 transcription factor): involved in, IMP (has input bglap) PMID:31894108; IMP (has input dlx2b) PMID:31894108
- klf1 (KLF transcription factor 1): acts upstream of or within, IDA PMID:18941117; IMP PMID:18941117
- dazl (deleted in azoospermia like): acts upstream of or within, IDA PMID:19838299

Genes annotated directly: involved in, IEA (5):
- traf2b (Tnf receptor-associated factor 2b)
- traf2a (Tnf receptor-associated factor 2a)
- lhb (luteinizing hormone subunit beta)
- vps35 (VPS35 retromer complex component)
- fshb (follicle stimulating hormone subunit beta)

Further genes annotated to more specific terms (100):
batf, bcdin3d, caspa, caspb, cd40lg, celf3a, celf4, cgasa, cnbpa, cnbpb, coa3a, dazap1, dhx29, dhx34, dhx37, dyrk1ab, eif5a2, elavl1a, elavl1b, elavl4, ern2, fadd, fxr1, gapdh, gdnfa,
guf1, hnrnpa0a, igf2bp1, igf2bp2a, igf2bp2b, igf2bp3, il15l, il17ra1a, il17rc, il17rel, jmjd4, kat2a, kmt5b, larp1, larp1b, larp4aa, larp4b, lin28ab, mavs, meioc, mettl3, mettl5, mif4gda, mif4gdb, mt2,
nbas, nck1a, nck1b, nfam1, nlrp1, opa1, panx1b, pcif1, phf2, phf8, pknox2, pou5f3, prdm14, pycard, pym1, qkia, rbm22, rbm24a, rbm24b, rbmx, sash3, satb2, scamp5a, si:ch211-178n15.1, smyd5,
sox19b, sting1, stmp1, sulf2a, tent4a, tent4b, tent5aa, tent5c, tent5d, tirap, tlr8b, tp53bp1, trub2, upf3a, upf3b, uqcc2, usp16, vip, wu:fl23c11, ybx1, zbtb16a, zbtb16b, zc3h14, zgc:103482, zgc:153759
